GO term: response to L-ascorbic acid
Species: Homo sapiens
Database: Gene Ontology annotations
Description: Any process that results in a change in state or activity of a cell or an organism (in terms of movement, secretion, enzyme production, gene expression, etc.) as a result of an L-ascorbic acid (vitamin C) stimulus.
Identifier: GO:0033591
Synonyms: response to L-ascorbate; response to vitamin C
Parent terms: is a response to vitamin; is a response to monosaccharide
Child terms with annotated genes: cellular response to L-ascorbic acid (1)
Aspect: biological process
Evidence codes: IEA electronic annotation

Genes annotated directly: involved in, IEA (4):
GSTP1, CAT, ITGA2, SOD2

Further genes annotated to more specific terms (1):
- LEP (leptin)
